Organism: Homo sapiens
Source: miEAA, miRPathDB GO Biological process mature

microRNAs (7):
- hsa-miR-15b-5p
- hsa-miR-199a-3p
- hsa-miR-199a-5p
- hsa-miR-200a-3p
- hsa-miR-3191-5p
- hsa-miR-424-5p
- hsa-miR-497-5p

microRNA set: negative regulation of peptidyl-serine phosphorylation
